Disease: Charcot-Marie-tooth disease axonal type 2HH
Species: Rattus norvegicus
Database: Rat Genome Database disease ontology annotations
Description: A Charcot-Marie-Tooth disease type 2 characterized by onset of vocal cord weakness resulting in stridor in infancy or early childhood that has material basis in heterozygous mutation in the JAG1 gene on chromosome 20p12.
Identifier: DOID:0070837
Synonyms: Charcot-Marie-Tooth neuropathy type 2HH; CMT2HH
Parent terms: is a Charcot-Marie-Tooth disease type 2; is a autosomal dominant disease
Evidence codes: ISO sequence orthology

Genes annotated directly (1):
- Jag1 (jagged canonical Notch ligand 1): ISO from OMIM; ISO from ClinVar PMID:10220506
